Gene list: cilia
Species: Homo sapiens
Database: Harmonizome dataset GeneRIF Biological Term Annotations
Set type: biological term
Association: gene-biological term associations from literature-supported statements describing functions of genes
Measurement: association by literature curation

Genes (115):
- ADCY10 (adenylate cyclase 10)
- ADCY3 (adenylate cyclase 3)
- ADCY4 (adenylate cyclase 4)
- ADCYAP1R1 (ADCYAP receptor type I)
- ANO2 (anoctamin 2)
- ARL13B (ARF like GTPase 13B)
- ARL3 (ARF like GTPase 3)
- ARL6 (ARF like GTPase 6)
- AURKA (aurora kinase A)
- B9D1 (B9 domain containing 1)
- B9D2 (B9 domain containing 2)
- BBS2 (Bardet-Biedl syndrome 2)
- BBS4 (Bardet-Biedl syndrome 4)
- BBS5 (Bardet-Biedl syndrome 5)
- BIRC5 (baculoviral IAP repeat containing 5)
- CBY1 (chibby 1, beta catenin antagonist)
- CCDC28B (coiled-coil domain containing 28B)
- CCNO (cyclin O)
- CCP110 (centriolar coiled-coil protein 110)
- CDK20 (cyclin dependent kinase 20)
- CDK5 (cyclin dependent kinase 5)
- CEP162 (centrosomal protein 162)
- CEP164 (centrosomal protein 164)
- CEP290 (centrosomal protein 290)
- CFAP221 (cilia and flagella associated protein 221)
- CHAT (choline O-acetyltransferase)
- CILK1 (ciliogenesis associated kinase 1)
- CSNK1E (casein kinase 1 epsilon)
- CSNK2A1 (casein kinase 2 alpha 1)
- DCDC2 (doublecortin domain containing 2)
- DISC1 (DISC1 scaffold protein)
- DNAAF1 (dynein axonemal assembly factor 1)
- DNAAF4 (dynein axonemal assembly factor 4)
- DNAH7 (dynein axonemal heavy chain 7)
- DPCD (deleted in primary ciliary dyskinesia homolog (mouse))
- DRD1 (dopamine receptor D1)
- DRD2 (dopamine receptor D2)
- DRD5 (dopamine receptor D5)
- DVL2 (dishevelled segment polarity protein 2)
- DYNC2H1 (dynein cytoplasmic 2 heavy chain 1)
- DYNC2I2 (dynein 2 intermediate chain 2)
- DYNLT2 (dynein light chain Tctex-type 2)
- EVC2 (EvC ciliary complex subunit 2)
- FLCN (folliculin)
- FOXJ1 (forkhead box J1)
- GOLGB1 (golgin B1)
- IFT88 (intraflagellar transport 88)
- INPP5E (inositol polyphosphate-5-phosphatase E)
- IQCB1 (IQ motif containing B1)
- ITGB1 (integrin subunit beta 1)
- KATNB1 (katanin regulatory subunit B1)
- KIAA0319 (KIAA0319)
- KIF24 (kinesin family member 24)
- KIF3A (kinesin family member 3A)
- KIF7 (kinesin family member 7)
- KIZ (kizuna centrosomal protein)
- LAMA5 (laminin subunit alpha 5)
- LGALS7 (galectin 7)
- MAK (male germ cell associated kinase)
- MAPRE1 (microtubule associated protein RP/EB family member 1)
- MAPRE3 (microtubule associated protein RP/EB family member 3)
- MIR129-1 (microRNA 129-1)
- MIR129-2 (microRNA 129-2)
- MKKS (MKKS centrosomal shuttling protein)
- MKS1 (MKS transition zone complex subunit 1)
- NEDD9 (neural precursor cell expressed, developmentally down-regulated 9)
- NEK1 (NIMA related kinase 1)
- NME9 (NME/NM23 family member 9)
- NPHP1 (nephrocystin 1)
- OCRL (OCRL inositol polyphosphate-5-phosphatase)
- ODF2 (outer dense fiber of sperm tails 2)
- OFD1 (OFD1 centriole and centriolar satellite protein)
- OPTN (optineurin)
- PACS1 (phosphofurin acidic cluster sorting protein 1)
- PCM1 (pericentriolar material 1)
- PDE6D (phosphodiesterase 6D)
- PEBP1 (phosphatidylethanolamine binding protein 1)
- PGR (progesterone receptor)
- PIBF1 (progesterone immunomodulatory binding factor 1)
- PKD1 (polycystin 1, transient receptor potential channel interacting)
- PKD2 (polycystin 2, transient receptor potential cation channel)
- PKHD1 (PKHD1 ciliary IPT domain containing fibrocystin/polyductin)
- PLK1 (polo like kinase 1)
- PLK4 (polo like kinase 4)
- POC1B (POC1 centriolar protein B)
- RAB8A (RAB8A, member RAS oncogene family)
- RFX3 (regulatory factor X3)
- RGS16 (regulator of G protein signaling 16)
- RP1 (RP1 axonemal microtubule associated)
- RP2 (RP2 activator of ARL3 GTPase)
- RPGR (retinitis pigmentosa GTPase regulator)
- RPGRIP1 (RPGR interacting protein 1)
- RPGRIP1L (RPGRIP1 like)
- RSPH1 (radial spoke head component 1)
- RSPH4A (radial spoke head component 4A)
- RSPH9 (radial spoke head component 9)
- SCNN1A (sodium channel epithelial 1 subunit alpha)
- SCNN1B (sodium channel epithelial 1 subunit beta)
- SCNN1G (sodium channel epithelial 1 subunit gamma)
- SHH (sonic hedgehog signaling molecule)
- SLC47A2 (solute carrier family 47 member 2)
- SMO (smoothened, frizzled class receptor)
- SNTN (sentan, cilia apical structure protein)
- SOX5 (SRY-box transcription factor 5)
- SPAG6 (sperm associated antigen 6)
- TEK (TEK receptor tyrosine kinase)
- TMEM67 (transmembrane protein 67)
- TNF (tumor necrosis factor)
- TP73 (tumor protein p73)
- TRPV4 (transient receptor potential cation channel subfamily V member 4)
- UMOD (uromodulin)
- UNC119 (unc-119 lipid binding chaperone)
- VHL (von Hippel-Lindau tumor suppressor)
- WNT3A (Wnt family member 3A)
- WNT5A (Wnt family member 5A)
